Organism: Homo sapiens
Source: SynGO expert annotations, shown on human orthologs

Genes annotated directly (27):
- ADAM22 (ADAM metallopeptidase domain 22): (Intact tissue, Over-expression, Electrophysiology) PMID 16990550
- C1QL2 (complement C1q like 2): (Intact tissue, Cultured neurons, Non-neuronal tissue, Genetic transformation, Antibody, Electron Microscopy, Confocal) PMID 27133466
- C1QL3 (complement C1q like 3): (Intact tissue, Cultured neurons, Non-neuronal tissue, Genetic transformation, Over-expression, Antibody, Electron Microscopy, Confocal) PMID 27133466
- CACNG2 (calcium voltage-gated channel auxiliary subunit gamma 2): (Intact tissue, Genetic transformation, Whole-cell patch clamp, Electrophysiology) PMID 18753375
- CACNG3 (calcium voltage-gated channel auxiliary subunit gamma 3): (Intact tissue, Genetic transformation, Whole-cell patch clamp, Electrophysiology) PMID 18753375
- CACNG7 (calcium voltage-gated channel auxiliary subunit gamma 7): (Cultured neurons, Genetic transformation, RNAi / shRNA, Over-expression, Whole-cell patch clamp, Electrophysiology, Western blot, Protein-protein interaction) PMID 23872597
- CNIH3 (cornichon family AMPA receptor auxiliary protein 3): (Intact tissue, RNAi / shRNA, Whole-cell patch clamp) PMID 23522044
- DLG1 (discs large MAGUK scaffold protein 1): (Cultured neurons, Over-expression, Antibody, Confocal, Whole-cell patch clamp) PMID 12805297; (Intact tissue, Genetic transformation, Over-expression, Antibody, Whole-cell patch clamp, Electrophysiology, Western blot) PMID 20133708
- DLG2 (discs large MAGUK scaffold protein 2): (Intact tissue, Cultured neurons, Genetic transformation, RNAi / shRNA, Over-expression, Antibody, Confocal, Whole-cell patch clamp, Field recordings, Electrophysiology, Western blot, Biochemical fractionation) PMID 17046693
- DLG4 (discs large MAGUK scaffold protein 4): (Intact tissue, Cultured neurons, Genetic transformation, RNAi / shRNA, Over-expression, Antibody, Confocal, Whole-cell patch clamp, Field recordings, Electrophysiology, Western blot, Biochemical fractionation) PMID 17046693
- ERBB2 (erb-b2 receptor tyrosine kinase 2): (Intact tissue, Genetic transformation, Confocal) PMID 22184199
- ERBB4 (erb-b2 receptor tyrosine kinase 4): (Intact tissue, Genetic transformation, Confocal) PMID 22184199
- GIT1 (GIT ArfGAP 1): (Cultured neurons, RNAi / shRNA, Confocal, Whole-cell patch clamp) PMID 25284783
- GNAI1 (G protein subunit alpha i1): (Cultured neurons, Antibody, Confocal, Western blot, Biochemical fractionation, IP + WB/MSMS) PMID 16299499
- GPHN (gephyrin): (Cultured neurons, RNAi / shRNA, Confocal) PMID 8264797; (Intact tissue, Cultured neurons, Genetic transformation, Confocal) PMID 10531433
- GPSM2 (G protein signaling modulator 2): (Intact tissue, Cultured neurons, Antibody, Electron Microscopy, IP + WB/MSMS, Y2H, Confocal) PMID 16299499
- LGI1 (leucine rich glioma inactivated 1): (Intact tissue, Genetic transformation, Whole-cell patch clamp) PMID 20133599
- LHFPL4 (LHFPL tetraspan subfamily member 4): (Intact tissue, Cultured neurons, RNAi / shRNA, Confocal, Whole-cell patch clamp) PMID 28279354
- NETO1 (neuropilin and tolloid like 1): (Intact tissue, Cultured neurons, Over-expression, Confocal, Whole-cell patch clamp) PMID 26720915
- NETO2 (neuropilin and tolloid like 2): (Intact tissue, Cultured neurons, Over-expression, Confocal, Whole-cell patch clamp) PMID 26720915
- NPTX1 (neuronal pentraxin 1): (Cultured neurons, RNAi / shRNA, Antagonist / agonist, Confocal) PMID 29024665
- NPTX2 (neuronal pentraxin 2): (Intact tissue, Cultured neurons, Non-neuronal tissue, Over-expression, Antibody, Confocal, IP + WB/MSMS) PMID 10399937
- NPTXR (neuronal pentraxin receptor): (Cultured neurons, RNAi / shRNA, Confocal, Electrophysiology, IP + WB/MSMS) PMID 27986928
- NRXN3 (neurexin 3): (Cultured neurons, Non-neuronal tissue, Over-expression, Confocal) PMID 27133466
- OLFM2 (olfactomedin 2): (Intact tissue, Genetic transformation, Electrophysiology, IP + WB/MSMS, Biochemical fractionation) PMID 25218043
- RAPSN (receptor associated protein of the synapse): (Intact tissue, Non-neuronal tissue, Genetic transformation, Over-expression, Antibody, Confocal, IP + WB/MSMS) PMID 27839998
- VWC2 (von Willebrand factor C domain containing 2): (Intact tissue, Antibody, Genetic transformation, Whole-cell patch clamp, IP + WB/MSMS) PMID 37591201

Further genes annotated to more specific terms (31):
EPB41L3, PAK1, TMEM108, IQSEC2, GSK3B, PAK3, OGT, DAG1, EXOC4, KALRN, NBEA, GPC6, MAP2K1, PAK2, MAGI2, TRAF6, VPS26B, RAPGEF4, CACNA2D2, KIF2C, RAP1A, HRAS, GHSR, CAMK2A, GABARAP,
PRKCZ, OLFM1, TNIK, ADAM10, CYLD, GPC4

Synaptic term: neurotransmitter receptor localization to postsynaptic specialization membrane
Identifier: GO:0099645
Parent terms: under regulation of postsynaptic membrane neurotransmitter receptor levels
Child terms with annotated genes: regulation of neurotransmitter receptor localization to postsynaptic specialization membrane (32)
